Organism: Sus scrofa
Source: Gene Ontology annotations
Aspect: molecular function
Evidence codes: IBA biological aspect of ancestor; IEA electronic annotation

Genes annotated directly (3):
- DYNC2I2: enables, IBA; IEA
- DYNC1I1: enables, IBA; IEA
- DYNC2I1: enables, IEA; IBA

Genes annotated directly: enables, IBA (4):
DNAI2, DNAI3, DNAI4, DNAI1

GO term: dynein light chain binding
Binding to a light chain of the dynein complex.
Identifier: GO:0045503
Parent terms: is a protein binding
